Sensory Perception of Smell (GO:0007608)
Homo sapiens, Enrichr library GO Biological Process 2026

Set type: genes annotated to a Gene Ontology biological process
Resource: http://www.geneontology.org/

Genes (263):
ADCY3, BBS4, BEST2, CNGB1, DRD2, GFY, GNAL, GNAS, GPR148, LOC112268384, MKKS, NXNL2, OBP2B, OMP, OR10A2, OR10A3, OR10A4, OR10A5, OR10A6, OR10A7, OR10AC1, OR10AD1, OR10AG1, OR10C1, OR10D3,
OR10G2, OR10G3, OR10G4, OR10G6, OR10G7, OR10G8, OR10G9, OR10H1, OR10H2, OR10H3, OR10H4, OR10H5, OR10J1, OR10J4, OR10J5, OR10K1, OR10K2, OR10P1, OR10Q1, OR10R2, OR10S1, OR10T2, OR10V1, OR10W1, OR10Z1,
OR11L1, OR12D1, OR12D2, OR12D3, OR13A1, OR13C2, OR13C3, OR13C4, OR13C5, OR13C8, OR13C9, OR13D1, OR13F1, OR13G1, OR13H1, OR13J1, OR14A16, OR14A2, OR14C36, OR14I1, OR14J1, OR14K1, OR14L1, OR1C1, OR1D2,
OR1D5, OR1E1, OR1K1, OR1Q1, OR1R1, OR2A1, OR2A12, OR2A14, OR2A2, OR2A25, OR2A4, OR2A42, OR2A5, OR2A7, OR2AE1, OR2AG1, OR2AG2, OR2AJ1, OR2AK2, OR2B11, OR2B2, OR2B3, OR2B6, OR2B8, OR2C1,
OR2C3, OR2D2, OR2D3, OR2F1, OR2F2, OR2G2, OR2G3, OR2G6, OR2H1, OR2H2, OR2I1, OR2J1, OR2J2, OR2J3, OR2K2, OR2L13, OR2L2, OR2L3, OR2L5, OR2L8, OR2M2, OR2M3, OR2M4, OR2M5, OR2M7,
OR2S2, OR2T1, OR2T10, OR2T11, OR2T12, OR2T2, OR2T27, OR2T29, OR2T3, OR2T33, OR2T34, OR2T35, OR2T4, OR2T5, OR2T6, OR2T7, OR2T8, OR2V1, OR2V2, OR2W1, OR2W3, OR2Y1, OR2Z1, OR4D1, OR4E1,
OR4E2, OR51B4, OR51B5, OR51B6, OR51I1, OR51I2, OR51M1, OR51V1, OR52A1, OR52A5, OR52D1, OR5A1, OR5A2, OR5AC2, OR5AK2, OR5AL1, OR5AN1, OR5AP2, OR5AR1, OR5AS1, OR5AU1, OR5B12, OR5B17, OR5B2, OR5B21,
OR5B3, OR5BS1, OR5C1, OR5D13, OR5D14, OR5D16, OR5D18, OR5D3, OR5F1, OR5H1, OR5H14, OR5H15, OR5H2, OR5H6, OR5I1, OR5J2, OR5K1, OR5K2, OR5K3, OR5K4, OR5L1, OR5L2, OR5M1, OR5M10, OR5M11,
OR5M3, OR5M8, OR5M9, OR5P2, OR5P3, OR5T1, OR5T2, OR5T3, OR5V1, OR5W2, OR6A2, OR6B1, OR6B2, OR6B3, OR6C2, OR6C3, OR6K2, OR6K3, OR6K6, OR6N1, OR6N2, OR6P1, OR6Q1, OR6Y1, OR7A5,
OR8A1, OR8B12, OR8B2, OR8B3, OR8B4, OR8B8, OR8D1, OR8D2, OR8D4, OR8G1, OR8G3, OR8G5, OR8H1, OR8H2, OR8H3, OR8I2, OR8J1, OR8J2, OR8J3, OR8K1, OR8K3, OR8K5, OR8U1, OR8U3, OR8U8,
OR8U9, OR9G4, OR9I1, OR9K2, OR9Q1, OR9Q2, RIC8B, SLC24A4, SYT10, TAAR5, TAAR6, TAAR9, UBR3
